RASSF5 (Homo sapiens): relations recorded in MSigDB transcription factor motif sets

RASSF5 has its expression controlled by GATA1; HNF4A.